procollagen-proline 4-dioxygenase complex
Danio rerio, Gene Ontology annotations

A protein complex that catalyzes the formation of procollagen trans-4-hydroxy-L-proline and succinate from procollagen L-proline and 2-oxoglutarate, requiring Fe2+ and ascorbate. Contains two alpha subunits that contribute to most parts of the catalytic sites, and two beta subunits that are identical to protein-disulfide isomerase.

Identifier: GO:0016222
Parent terms: is a endoplasmic reticulum protein-containing complex; is a oxidoreductase complex
Aspect: cellular component
Evidence codes: IBA biological aspect of ancestor

Genes annotated directly (2):
- zgc:152670 (zgc:152670): part of, IBA
- p4ha2 (procollagen-proline, 2-oxoglutarate 4-dioxygenase (proline 4-hydroxylase), alpha polypeptide 2): part of, IBA
